CORTICAL VOLUME
Homo sapiens, Enrichr library GWAS Catalog 2025

Set type: genes mapped to variants associated with a trait
Resource: https://www.ebi.ac.uk/gwas

Genes (36):
- ADAMTS19 (ADAM metallopeptidase with thrombospondin type 1 motif 19)
- ALCAM (activated leukocyte cell adhesion molecule)
- ANXA1 (annexin A1)
- CAPZA1 (capping actin protein of muscle Z-line subunit alpha 1)
- CDC42EP3 (CDC42 effector protein 3)
- CDKN3 (cyclin dependent kinase inhibitor 3)
- DAAM1 (dishevelled associated activator of morphogenesis 1)
- DCDC1 (doublecortin domain containing 1)
- DKK3 (dickkopf Wnt signaling pathway inhibitor 3)
- ENPP2 (ectonucleotide pyrophosphatase/phosphodiesterase 2)
- FOXD2 (forkhead box D2)
- FOXO3 (forkhead box O3)
- HDAC9 (histone deacetylase 9)
- HMGA2 (high mobility group AT-hook 2)
- IGF1 (insulin like growth factor 1)
- KIAA0586 (KIAA0586)
- LYPD6B (LY6/PLAUR domain containing 6B)
- MAP3K7 (mitogen-activated protein kinase kinase kinase 7)
- MSRB3 (methionine sulfoxide reductase B3)
- NDUFAF2 (NADH:ubiquinone oxidoreductase complex assembly factor 2)
- NFIX (nuclear factor I X)
- NR2F1 (nuclear receptor subfamily 2 group F member 1)
- NSF (N-ethylmaleimide sensitive factor, vesicle fusing ATPase)
- NYAP2 (neuronal tyrosine-phosphorylated phosphoinositide-3-kinase adaptor 2)
- OSTN (osteocrin)
- PDGFD (platelet derived growth factor D)
- PLEKHM1 (pleckstrin homology and RUN domain containing M1)
- POU2AF2 (POU class 2 homeobox associating factor 2)
- PTGDR (prostaglandin D2 receptor)
- RSPO3 (R-spondin 3)
- SATB2 (SATB homeobox 2)
- SEM1 (SEM1 26S proteasome subunit)
- SHTN1 (shootin 1)
- THBS1 (thrombospondin 1)
- VCAN (versican)
- ZIC4 (Zic family zinc finger 4)
